# PMC3887408 F1

Organism: Homo sapiens
Source: Enrichr library PFOCR Pathways 2023
Set type: genes read from a pathway figure of a published paper
Resource: https://pfocr.wikipathways.org/

Genes (13):
- PTEN (phosphatase and tensin homolog)
- LEF1 (lymphoid enhancer binding factor 1)
- GRB2 (growth factor receptor bound protein 2)
- DEPTOR (DEP domain containing MTOR interacting protein)
- RHEB (Ras homolog, mTORC1 binding)
- IRS1 (insulin receptor substrate 1)
- ULK1 (unc-51 like autophagy activating kinase 1)
- RPS6 (ribosomal protein S6)
- TSC1 (TSC complex subunit 1)
- PDK1 (pyruvate dehydrogenase kinase 1)
- NF1 (neurofibromin 1)
- MTOR (mechanistic target of rapamycin kinase)
- TSC2 (TSC complex subunit 2)

Study: PMC3887408
